# MRPS22

Organism: Homo sapiens
Source: miEAA, NPInter mature

microRNAs (44):
- hsa-miR-708-3p
- hsa-miR-4257
- hsa-miR-550a-5p
- hsa-miR-345-5p
- hsa-miR-432-3p
- hsa-miR-22-3p
- hsa-miR-4281
- hsa-miR-376c-3p
- hsa-miR-614
- hsa-miR-136-3p
- hsa-miR-101-3p
- hsa-miR-3188
- hsa-miR-142-3p
- hsa-miR-424-3p
- hsa-miR-514b-3p
- hsa-miR-21-3p
- hsa-miR-1278
- hsa-miR-877-3p
- hsa-miR-449c-3p
- hsa-miR-4268
- hsa-miR-892b
- hsa-miR-643
- hsa-miR-1248
- hsa-miR-4252
- hsa-miR-28-3p
- hsa-miR-193b-3p
- hsa-miR-1298-5p
- hsa-miR-2117
- hsa-miR-659-3p
- hsa-miR-648
- hsa-miR-1236-3p
- hsa-miR-494-3p
- hsa-miR-214-3p
- hsa-miR-590-3p
- hsa-miR-3139
- hsa-miR-568
- hsa-miR-1207-3p
- hsa-miR-4294
- hsa-miR-3187-3p
- hsa-miR-4277
- hsa-miR-1227-3p
- hsa-miR-513c-5p
- hsa-miR-578
- hsa-miR-193a-3p
